GO term: lysophosphatidylserine flippase activity
Species: Saccharomyces cerevisiae S288C
Database: Gene Ontology annotations
Description: Catalysis of the movement of a lysophosphatidylserine from the exoplasmic to the cytosolic leaflet of a membrane, using energy from the hydrolysis of ATP.
Identifier: GO:0180013
Parent terms: is a glycerophospholipid flippase activity
Aspect: molecular function
Evidence codes: IDA direct assay

Genes annotated directly (1):
- NEO1 (aminophospholipid-translocating P4-type ATPase NEO1): enables, IDA PMID:34645814
